Organism: Homo sapiens
Source: Gene Ontology annotations
Aspect: biological process
Evidence codes: IBA biological aspect of ancestor; IEA electronic annotation

Genes annotated directly (1):
- MIR762 (microRNA 762): involved in, IEA

Genes annotated directly: involved in, IBA (4):
- GUCY1A1 (guanylate cyclase 1 soluble subunit alpha 1)
- GUCY1B2 (guanylate cyclase 1 soluble subunit beta 2 (pseudogene))
- GUCY1A2 (guanylate cyclase 1 soluble subunit alpha 2)
- GUCY1B1 (guanylate cyclase 1 soluble subunit beta 1)

Further genes annotated to more specific terms (288):
CBL, BECN1, RPTOR, HP1BP3, ERCC2, UCK2, ATP6V0D1, FUNDC1, USF1, BIRC2, NDUFS2, EGLN2, ARNT2, FAS, MDM2, TM9SF4, CBFA2T3, TREM2, BMP7, POU4F2, MT-ATP6, FABP1, SMAD3, UBQLN1, SIRT4,
ATP6V0A2, POSTN, EDN1, MIR34A, BNIP1, ATP6AP1, PPARG, ITGA2, BBC3, TP53, CASP3, CA9, GATA6, ADORA1, CCNA2, VCAM1, KCNA5, HILPDA, MAP1LC3A, CAT, PTGIS, CLCA1, PDK3, PTGS2, ARNT,
MT-CO2, TH, PLOD2, FOS, BNIP3L, ASCL2, COL1A1, ANGPTL4, NONO, ATF4, EPAS1, VMA22, TFRC, SIRT2, HSD11B2, PRKAA1, CHRNB2, TERT, MYOCD, ATG7, TGFB2, PINK1, CPT1A, ANGPT2, CPEB4,
PLOD1, MIR448, MT-CO1, PKLR, SRF, PICK1, HSP90B1, PGK1, AJUBA, CXCL12, ALKBH5, MIR210, ATP6V1G1, LONP1, PDLIM1, ABAT, RGCC, SLC29A1, SLC9A1, ACAA2, EGR1, STUB1, FAM162A, MT3, P4HB,
SUV39H2, JUND, DDIT4, PAK1, MPL, ENDOG, ADAM17, CHRNA7, ADAM8, TSC1, CIAO3, NFE2L2, NOTCH1, ANG, NF1, ITPR2, CASR, STC1, MIR146A, CCND1, BNIP3, ADO, ADA, HMOX2, LMNA,
MIR140, ANKRD1, CLDN3, NPEPPS, ADSL, MAP3K7, MTOR, PMAIP1, CAPN2, CA3, SCN2A, TRPV4, MLST8, RAD21, DIO3, NGB, MSTN, NDRG1, CHRNA4, CASP9, ENG, ANGPT4, SMAD4, RORA, ATF2,
STC2, REST, E2F1, AQP1, THBS1, AIFM1, FGFR2, MMP2, ADAM15, CYGB, UCP3, PSEN2, ALAS1, NPPC, UCN3, APAF1, CITED2, S100B, TIGAR, VEGFB, PGF, ALAD, IRAK1, SIRT1, MIR20A,
KCNMA1, MT-ND5, TNF, MT-ND4, CAV3, OPRD1, NOP53, VEGFA, PTPN1, CYB5R4, RYR1, CXCR4, LTA, SOD2, VEGFD, LCN2, SLC2A1, LEP, PLEKHN1, EGLN3, MDM4, TGFBR3, FIS1, EGLN1, AGTRAP,
MIR106B, BAD, DRD2, SLC6A4, CYP1A1, NKX3-1, TXNRD2, CBS, CD38, MIR223, DDR2, TGFB3, DRAM1, AQP3, SLC8A3, MYB, VMA12, EEF2K, FMN2, ITPR1, RTN4, PENK, SLC11A2, HYOU1, BMP2,
NPPA, DPP4, ALAS2, SLC7A5, MALAT1, MMP14, WTIP, CCNB1, COXFA4L2, MGARP, RYR2, NAPA, HSP90AA1, CYBB, SUV39H1, MTHFR, MIR214, HIPK2, EPO, PIN1, ERO1A, CAV1, CYBA, AK4, MIR17,
HIF1A, KCND2, MT-ND2, POLB, LIMD1, LPAR1, GRIA1, LOXL2, F7, ZFP36L1, FOXO1, PML, MYC, CPEB1, EP300, UCP2, KCNK3, CD24, TWIST1, PPARA, CPEB2, TFAM, VHL, ATP6V1A, SLC2A4,
TBL2, NOS1, STAT3, VEGFC, ATP1B1, KCNK2, CFLAR, CREB1, INHBA, SFRP1, TGFB1, DNMT3A, PDK1

GO term: response to oxygen levels
Any process that results in a change in state or activity of a cell or an organism (in terms of movement, secretion, enzyme production, gene expression, etc.) as a result of a stimulus reflecting the presence, absence, or concentration of oxygen.
Identifier: GO:0070482
Parent terms: is a response to abiotic stimulus
Child terms with annotated genes: detection of oxygen (4); response to decreased oxygen levels (267); response to increased oxygen levels (24); cellular response to oxygen levels (155)
